LINC00670 (Homo sapiens): relations recorded in MSigDB transcription factor motif sets

LINC00670 has its expression controlled by AR; CDC5L; CDX2; CEBPB; GATA1; GATA3; GFI1; HNF1A; LEF1; LMO2; MEF2A; NKX2-1; NR3C1; POU3F2; REPIN1; RXRB; TBP.